Organism: Homo sapiens
Source: ChEA3 tissue library, upper GI
Content: genes co-expressed with the factor in samples of this tissue

Co-expressed genes (300):
RP1-199J3.5, ZNF20, RP4-581O6.1, HACD1, RP11-511H9.3, MTND2P8, OCEL1, RAB38, RP5-890O15.3, AC010646.3, LUZP4P1, AC098824.6, AC093106.4, RP11-382N13.1, RP11-420A21.1, AC093698.1, RPS2P44, ANKLE1, KLKP1, FGFBP3, RP11-1396O13.2, DMBX1, RPS2P39, OR7E128P, RP11-302F12.1,
CTD-2287O16.1, UBE2CP1, H3P44, RPL31P52, FAM197Y9, PPP1R8P1, SLC25A12, CENPQ, DIRC1, AC004754.3, DTL, CMTR2, NYNRIN, CBX1, UBE2J2, SNX31, NOC4L, RP11-1099M24.7, TIPIN, RP11-161H23.10, RP11-759F5.1, SEMA5B, PHETA2, AMIGO3, CXXC1P1,
HIGD1AP17, RP11-163G10.4, PABPC1P4, POC1A, SUCLG2P2, FASTK, RP11-1109M24.7, MUTYH, ATP6V0C, RP11-777B9.4, MRPL51, IL12A, ZNF831, H3P12, HNRNPA1P10, MCM5, ITGB3BP, TMEM177, OR1J1, MKRN5P, RPL36AP13, FBXL15, CLSPN, MCRIP2P1, GREP1,
ZNF728, RP11-529H20.3, IMMP1L, BBS10, AC006335.11, GFRAL, KRCC1, PAQR6, RP11-697H10.1, HMG20B, RPL29P3, NDUFA5P11, SNURF, S1PR5, LMBRD2, RNF103-CHMP3, MTND6P19, MYO16, HMGA1P3, SEPTIN3, SEC14L5, AC006042.8, GLT8D1, CTC-425K20.1, SAP30,
TNFRSF6B, FOXD4L5, FGF20, CTLA4, RP11-763B22.3, ZNF682, IFT22, YAE1, CLDND1, TMEM67, RPL5P12, DLC1, CENPK, ARPC4, RP11-111H13.1, TZMP1, RPL17P41, COX7A2, MMADHC, PRKACB, NANP, TMEM219, NUDCD1, AC136616.1, PREB,
HOXB8, PRPF40B, AC009362.2, NUDT17, IGDCC4, POTEE, RP11-190C22.1, UBL5, RAMACL, RPS14P8, RP1-228H13.1, RAC2, PRSS55, RPL12P35, ZNF703, UBBP1, RP11-529A4.7, WDR93, KLHDC1, WNT11, MTCO3P12, SNX6, MTND5P10, NSUN5, UBE2SP2,
MTND4P13, NUDT12, AL121578.7, ZNF282, SMYD4, SCAMP3, LRP3, CTC-454I21.3, AC005251.3, WIPI2, PNPT1P1, PTCD1, CERKL, FBXO16, TNFRSF13B, LRRC75A, PCDHA14, THOC7, DDHD2, MGMT, GCNA, HOXA4, SNRNP48, RPL37, DDX53,
PNLIPRP1, RP5-1198O20.5, AC012454.4, MTATP8P2, RDX, YRDC, KCNH1, BRMS1L, SLC17A8, RP11-351E7.2, CHRNB1, SYT10, RP11-142L4.3, SMCO1, COP1P1, KCTD9P5, WDR83OS, RPL23AP91, RPS2P6, RP11-478C6.2, MYO5BP3, A1BG, KLF3P1, SLC38A12, RPL10AP6,
GNE, RPL12P24, SYNGR1, RP11-476B13.2, ZNF532, CEP63, CWC22, KAT6A, RBM15, FKBP6, ZNF559, HDDC2, RPL34P31, THAP2, SEPTIN7, ADAD1, MKRN2, RP11-463J7.3, SLC10A7, RP11-582E3.4, ZNF385D, TBX19, CADM4, PA2G4, MTND6P22,
RP11-927P21.5, RCCD1, LRRCC1, RPL7AP71, MRPS31P4, PIGV, ATP5MG, PDCD7, ZNG1F, SLC36A2, INIP, FAM149B1, TIMM10, STN1, SDHAF1, ZBED5, FLI1, RHNO1, PLEKHH3, ALKBH1, GRIPAP1, RPL36AP10, TFPI2, OTOA, RWDD1,
P2RX2, MYH4, RPL21P28, EMILIN1, NKAIN4, ARL6, MFN1, METTL13, BACE1, WDR7, MVB12B, FARSA, PTGER1, ADSL, METTL3, KIF25, RARS1P1, ZNF213, TSHR, AGBL5, EMC6, SNRPA, FDX2, PXYLP1, ATP7A,
C17orf75, EIF4EBP1, PNMA6A, CATSPERH, ADAM7, PSMC3IP, TNXA, ZFPL1, RTF1, ATP5MC2P1, FYTTD1, SCAPER, NIPA1, AC005300.5, CHN1, RP11-1109M24.13, SAMM50, NDUFS6, POLR1F, ZNF513, TRIM46, COX19, CLBA1, FRMPD4, NFU1P2

Transcription factor: HES4 (hes family bHLH transcription factor 4)
